Organism: Xenopus laevis
Source: Xenbase phenotype annotations

Genes whose perturbation gives this phenotype (2):
- spry2.S (sprouty RTK signaling antagonist 2 S homeolog): morpholino injection PMID:32792568
- spry2.L (sprouty RTK signaling antagonist 2 L homeolog): morpholino injection PMID:32792568

Phenotype: increased size of the proliferative region
An increase in the size of the proliferative region.
Identifier: XPO:0129812
Synonyms: enlarged proliferative region
